RBM48 (Homo sapiens): relations recorded in curated interaction databases

RBM48 interacts with AK6 (HPRD) [PMID 16169070]; AMOT (BioGRID) [PMID 32296183]; ANXA7 (IntAct/BioGRID) [PMID 21900206]; APLP1 (BIND/BioGRID) [PMID 15383276]; ARGLU1 (IntAct) [PMID 30698747]; ARMC7 (IntAct/BioGRID) [PMID 26472760, 26627737, 28514442, 32296183, 33509932, 33961781]; ATPAF2 (IntAct/BioGRID) [PMID 32296183]; BID (IntAct/BioGRID) [PMID 21900206]; BTBD2 (IntAct/BioGRID/HPRD) [PMID 16169070]; BUD13 (IntAct) [PMID 33509932]; CCDC106 (IntAct/BioGRID/HPRD) [PMID 16169070]; CCDC57 (IntAct/BioGRID) [PMID 32296183]; CDC5L (IntAct) [PMID 33509932]; CDK5RAP2 (IntAct/BioGRID/HPRD) [PMID 16169070]; CDKN1A (IntAct/BioGRID) [PMID 21900206]; CDKN2C (IntAct/BioGRID/HPRD) [PMID 16169070]; COX17 (IntAct/BioGRID/HPRD) [PMID 16169070]; COX5B (IntAct/BioGRID) [PMID 32296183]; CRIPT (IntAct) [PMID 33509932]; CRNKL1 (IntAct) [PMID 33509932]; CSTPP1 (IntAct/BioGRID/HPRD) [PMID 16169070]; CWC15 (IntAct) [PMID 33509932]; CWC22 (IntAct) [PMID 33509932]; CWC27 (IntAct) [PMID 33509932]; DHX16 (IntAct) [PMID 33509932].
RBM48 interacts with EFTUD2 (IntAct) [PMID 33509932]; EIF1AD (IntAct/BioGRID) [PMID 32296183]; ERH (IntAct/BioGRID/HPRD) [PMID 16169070]; FAM118B (IntAct/BioGRID) [PMID 21900206]; FAM90A1 (IntAct/BioGRID) [PMID 32296183]; FXYD6 (IntAct/BioGRID/HPRD) [PMID 16169070]; GADD45G (BIND/IntAct/BioGRID/HPRD) [PMID 15383276]; GLYAT (IntAct/BioGRID/HPRD) [PMID 16169070]; GPKOW (IntAct) [PMID 33509932]; GSE1 (IntAct/BioGRID) [PMID 16169070]; GSTO1 (IntAct/BioGRID) [PMID 16169070]; GYS1 (IntAct/BioGRID) [PMID 32296183]; HNF4A (BIND) [PMID 14988562]; HSF2BP (IntAct/BioGRID) [PMID 32296183]; HSPB1 (IntAct/BioGRID/HPRD) [PMID 16169070]; HSPB3 (IntAct/BioGRID/HPRD) [PMID 16169070]; ID2 (IntAct/BioGRID/HPRD) [PMID 16169070]; JMY (IntAct/BioGRID) [PMID 32296183]; KIF9 (IntAct/BioGRID) [PMID 32296183]; KPNA2 (HPRD) [PMID 15383276]; MAFG (IntAct/BioGRID/HPRD) [PMID 16169070]; MAP7D1 (IntAct/BioGRID/HPRD) [PMID 16169070]; MLH1 (IntAct/BioGRID) [PMID 32296183]; MLLT3 (IntAct/BioGRID/HPRD) [PMID 16169070]; MNAT1 (IntAct/BioGRID/HPRD) [PMID 16169070].
RBM48 interacts with MPHOSPH6 (IntAct/BioGRID/HPRD) [PMID 16169070]; NBEA (IntAct/BioGRID) [PMID 28514442, 33961781]; NTAQ1 (IntAct/BioGRID) [PMID 32296183]; NUDT21 (IntAct/BioGRID/HPRD) [PMID 16169070, 21900206]; ONECUT1 (BIND) [PMID 14988562]; OSGEP (IntAct/BioGRID) [PMID 21900206]; PAFAH1B3 (IntAct/BioGRID/HPRD) [PMID 16169070]; PCDHA4 (IntAct/BioGRID/HPRD) [PMID 16169070]; PHF5A (IntAct) [PMID 33509932]; PIAS3 (HPRD) [PMID 16169070]; PIBF1 (BioGRID) [PMID 32296183]; PLRG1 (IntAct) [PMID 33509932]; PNP (IntAct/BioGRID/HPRD) [PMID 16169070]; POLR1C (IntAct/BioGRID) [PMID 32296183]; PPIL2 (IntAct) [PMID 33509932]; PPP1R8 (IntAct/BioGRID/HPRD) [PMID 16169070]; PRG2 (IntAct/BioGRID/HPRD) [PMID 16169070]; PRKAB2 (IntAct/BioGRID) [PMID 32296183]; PRPF8 (IntAct) [PMID 33509932]; PSMD11 (IntAct/BioGRID/HPRD) [PMID 16169070]; RAB27A (IntAct/BioGRID/HPRD) [PMID 16169070]; RAD51D (IntAct/BioGRID) [PMID 32296183]; RBMX2 (IntAct) [PMID 33509932]; RFC5 (IntAct/BioGRID/HPRD) [PMID 16169070]; RNF113A (IntAct) [PMID 33509932].
RBM48 interacts with RPA2 (IntAct/BioGRID/HPRD) [PMID 16169070]; S100Z (IntAct/BioGRID) [PMID 32296183]; SAT1 (IntAct/BioGRID/HPRD) [PMID 16169070]; SCNM1 (IntAct/BioGRID) [PMID 32296183, 33509932]; SERPINB9 (IntAct/BioGRID/HPRD) [PMID 16169070]; SF3B1 (IntAct) [PMID 33509932]; SF3B2 (IntAct) [PMID 33509932]; SF3B3 (IntAct) [PMID 33509932]; SF3B4 (IntAct) [PMID 33509932]; SF3B5 (IntAct) [PMID 33509932]; SF3B6 (IntAct) [PMID 33509932]; SH3GL3 (HPRD) [PMID 15383276]; SMN1 (IntAct/BioGRID) [PMID 21900206]; SMN2 (IntAct/BioGRID) [PMID 21900206]; SMPD3 (IntAct) [PMID 16169070]; SNIP1 (IntAct) [PMID 33509932]; SNRNP200 (IntAct) [PMID 33509932]; SNRNP35 (HPRD) [PMID 16169070]; SNRNP40 (IntAct) [PMID 33509932]; SNRPB (IntAct) [PMID 33509932]; SNRPD1 (IntAct) [PMID 33509932]; SNRPD2 (IntAct) [PMID 33509932]; SNRPD3 (IntAct) [PMID 33509932]; SNRPE (IntAct) [PMID 33509932]; SNRPF (IntAct) [PMID 33509932].
RBM48 interacts with SNRPG (IntAct) [PMID 33509932]; SNW1 (IntAct) [PMID 33509932]; SPRED2 (IntAct/BioGRID) [PMID 32296183]; SRRM1 (IntAct) [PMID 33509932]; SRRM2 (IntAct) [PMID 33509932]; SULT1E1 (IntAct/BioGRID/HPRD) [PMID 16169070]; TAF9 (IntAct/BioGRID/HPRD) [PMID 16169070]; TBC1D22B (IntAct/BioGRID) [PMID 32296183]; TEKT4 (IntAct/BioGRID) [PMID 32296183]; TK1 (IntAct/BioGRID/HPRD) [PMID 16169070, 21900206]; TNFSF10 (IntAct/BioGRID/HPRD) [PMID 16169070]; TRDMT1 (IntAct/BioGRID/HPRD) [PMID 16169070]; TRIB3 (IntAct/BioGRID/HPRD) [PMID 16169070]; TSR2 (IntAct/BioGRID) [PMID 32296183]; VIM (BIND/IntAct/BioGRID/HPRD) [PMID 15383276]; WDR33 (IntAct/BioGRID/HPRD) [PMID 16169070]; ZNF24 (IntAct/BioGRID/HPRD) [PMID 16169070].